Disease: Chronic Tubulointerstitial Nephropathy
Species: Homo sapiens
Database: Rat Genome Database disease ontology annotations
Identifier: DOID:9001614
Synonyms: tubulointerstitial nephropathy
Parent terms: is a interstitial nephritis
Evidence codes: ISO sequence orthology

Genes annotated directly (4):
- CCL2 (C-C motif chemokine ligand 2): ISO PMID:10844611; ISO PMID:11135063
- EDN1 (endothelin 1): ISO PMID:9893116
- HMOX1 (heme oxygenase 1): ISO PMID:11135063
- NFE2L2 (NFE2 like bZIP transcription factor 2): ISO PMID:23512109
